Organism: Homo sapiens
Source: miEAA, GO Annotations indirect mature

microRNAs (110):
hsa-miR-1206, hsa-miR-1265, hsa-miR-1272, hsa-miR-1285-5p, hsa-miR-1287-5p, hsa-miR-129-5p, hsa-miR-1304-3p, hsa-miR-1323, hsa-miR-185-5p, hsa-miR-190a-3p, hsa-miR-1911-3p, hsa-miR-193a-3p, hsa-miR-193b-3p, hsa-miR-197-3p, hsa-miR-2276-5p, hsa-miR-3135b, hsa-miR-3145-5p, hsa-miR-3187-3p, hsa-miR-3190-5p, hsa-miR-3605-5p, hsa-miR-3662, hsa-miR-369-3p, hsa-miR-374a-5p, hsa-miR-374b-5p, hsa-miR-3914,
hsa-miR-3919, hsa-miR-3924, hsa-miR-3929, hsa-miR-4261, hsa-miR-4277, hsa-miR-4306, hsa-miR-4434, hsa-miR-4474-5p, hsa-miR-4478, hsa-miR-448, hsa-miR-4491, hsa-miR-4496, hsa-miR-4516, hsa-miR-4529-5p, hsa-miR-4531, hsa-miR-454-5p, hsa-miR-4644, hsa-miR-4657, hsa-miR-4695-3p, hsa-miR-4716-5p, hsa-miR-4756-3p, hsa-miR-4764-5p, hsa-miR-4789-5p, hsa-miR-483-3p, hsa-miR-497-3p,
hsa-miR-5011-5p, hsa-miR-508-5p, hsa-miR-5192, hsa-miR-5197-5p, hsa-miR-539-5p, hsa-miR-548a-5p, hsa-miR-548aa, hsa-miR-548ab, hsa-miR-548ad-5p, hsa-miR-548ae-5p, hsa-miR-548ak, hsa-miR-548am-5p, hsa-miR-548ap-3p, hsa-miR-548ap-5p, hsa-miR-548aq-5p, hsa-miR-548ar-5p, hsa-miR-548as-5p, hsa-miR-548au-5p, hsa-miR-548av-5p, hsa-miR-548ay-5p, hsa-miR-548b-5p, hsa-miR-548bb-5p, hsa-miR-548c-5p, hsa-miR-548d-5p, hsa-miR-548h-5p,
hsa-miR-548i, hsa-miR-548j-5p, hsa-miR-548k, hsa-miR-548l, hsa-miR-548o-3p, hsa-miR-548o-5p, hsa-miR-548t-3p, hsa-miR-548w, hsa-miR-548y, hsa-miR-551b-5p, hsa-miR-552-3p, hsa-miR-559, hsa-miR-5680, hsa-miR-5692b, hsa-miR-5692c, hsa-miR-5703, hsa-miR-584-3p, hsa-miR-642a-5p, hsa-miR-6505-5p, hsa-miR-6515-3p, hsa-miR-6516-3p, hsa-miR-653-3p, hsa-miR-6734-3p, hsa-miR-6847-3p, hsa-miR-6883-3p,
hsa-miR-6892-3p, hsa-miR-7153-3p, hsa-miR-7156-3p, hsa-miR-764, hsa-miR-7847-3p, hsa-miR-8054, hsa-miR-8055, hsa-miR-8084, hsa-miR-873-5p, hsa-miR-877-3p

microRNA set: ionotropic glutamate receptor complex (GO:0008328)
